Structure: Y.p
Species: Caenorhabditis elegans
Database: WormBase anatomy annotations
Description: post-embryonic cell of pedigree Y.p
Identifier: WBbt:0007573
Parent terms: is a post-embryonic cell

Genes expressed here (2):
- egl-5 (Homeobox protein egl-5): WBPaper00003426
- vab-3 (Paired box protein 6 homolog): WBPaper00031561
